Organism: Mus musculus
Source: MSigDB 2026.2.Mm, GO biological process

Members (14):
Cd1d1, Cd300a, Hsph1, Il12a, Il12b, Il12rb1, Il12rb2, Il18, Il23a, Jak2, Lgals3, Rasal3, Tyk2, Zbtb7b

Gene set: GOBP_REGULATION_OF_NK_T_CELL_ACTIVATION
regulation of NK T cell activation
Exact source: GO:0051133
